BACH1 (BTB domain and CNC homolog 1) (part 2 of 2)
Homo sapiens, GTRD 20.06

Method: at least one ChIP-seq meta-cluster of the factor in the promoter, -1000 to +100 bp from the transcription start site

Bound genes, continued:
DRC3 CACNA1B-AS2 SH3TC2-DT COMMD9 STX18 OSBPL1A HNRNPA3 CASK CLDN16 POLB DPH5-DT HPRT1 CLEC2D TSPAN3 ENSG00000246334 UACA ENSG00000260565 HIVEP1 S100A2 RND1 COMMD7 LINC00112 NDST2 DYNC1LI2-DT TM9SF4
TNFRSF10B CADPS2 KLHL29 IFT74 AMBRA1 PBRM1 RPL21 KATNBL1 ENSG00000260806 RAD54B TNPO1 LAMA3 ENSG00000230832 PPA2 MYH9 RPP14 LIMD2 ATP2A3 CNOT6L APPL2 NAA25 TMEM116 RN7SKP175 RBBP6 AP004609.1
ENSG00000237945 SPNS1 ANKMY1 LUCAT1 FNBP4 DGKQ PET100 MIR4435-1 PTGR3 PHLPP1 ENSG00000259775 SIX4 PIP4K2B MCEE KMT5B MIR210HG GPR148 NCF4-AS1 VPS35L SLC2A8 MFSD11 IDH3A NGDN ENSG00000233871 VLDLR
RELL2 ARFGAP1 ENSG00000272916 NUP54 GPHN DISP3 RNU4-2 DNAJC28 AL451137.2 DSN1 RPS27L ARL3 SNORA67 NAB1 SMC5 ZMYM3 NSL1 PAIP2B CT66 PIN1-DT MAP3K9 RING1 CORO6 HEXA-AS1 ARL2BP
OIP5 TBCCD1 ZNHIT3 EIF2AK3-DT SRI ENSG00000259265 CALM1 RNVU1-28 APBB3 AIRIM HEY1 SULT1A1 GGA2 UIMC1 RASA1 ZNF862 Y_RNA AC004156.1 CTDSP1 THAP1 ESAM-AS1 LRRFIP2 NIPBL C11orf68 PURA
AC120498.9 RTL10 MCM5 CCDC91 CRACR2A PDIA4 ATG2A SEPTIN9 DENND4A TRMT11 BBOX1 DUSP6 RNA5SP222 AP001437.1 SLC7A11 KDM1B ARPC5L NAA30 NUB1 RERE CA11 AKR1B1 ENSG00000139323 EBI3 ENSG00000277142
UGDH-AS1 ABR TM4SF5 NOTCH1 ATG3 GBA2 FOS FAU ACHE MALT1 NGRN CARMIL3 SUPV3L1 TMEM263-DT LPAR1 RNF26 CHD7 SMYD3 POLR2F RMP24P1 SNORD1C EEF2 AC099541.1 FDPS AC113418.1
NFKBID TPK1 GAS6 RABGEF1 GUF1 FLJ38576 RAB31 CLP1 TRAP1 ICE2 RNF213-AS1 HSD17B4 PIP4K2A EIF5A2 COPG1 MARVELD2 TCAF1 COPS8-DT ZNF212 TBC1D20 ALDOA BECN1 AP000769.2 PRELID3A RUBCN
ORC2 RBIS ZFP69 CDC37L1 FXYD2 ENSG00000258186 ENSG00000198948 RNU12 B3GALT6 ATM SEPTIN2 RMND5B HIP1 PSMA1 DHX8 ENSG00000197182 HBS1L MLST8 AC068473.5 MARCHF3 MRM3 CEP350 AL158211.3 PHF20L1 ENSG00000231770
AP1S2 MIR548XHG B9D1 ANGPTL6 CDC27 SLC6A6 CCDC78 PLEKHF2 MAP3K13 SNRNP70 ASAP3 CASTOR3P CHIC2 GRHL1 LRRC23 MRPS17 SLC41A3-AS1 HNRNPU ZNF236 ENSG00000116957 SIGLECL1 FAABTP CALR CEP120 AC020551.1
TSPAN8 AP001046.1 KIAA0319L AC067930.1 H4C8 CD101 TMEM97 AL136982.7 RPH3AL HEATR5A-DT HLA-B RN7SL299P ZCCHC7 PGAM5 PRC1 DOLPP1 YIF1A ESRRA LINC01776 USP22 PMS2 AC012615.1 TRIM39 SAAL1 URGCP
TCEA2 PSAP IFNAR1 UCHL5 MAD1L1 DCUN1D5 ARMH4 FOXRED2 SNF8 QSER1 YWHAE ARHGEF19 ENSG00000224032 DNAJC11 RNF186-AS1 RHEB MIB1 BEND6 LZTR1 EIF3D DPF1 FBXO24 FKBP2 ELOA-AS1 LOC102724159
NUP98 BAIAP2 PMS2P4 ADRM1 FASN RAB11FIP2 SERTAD3-AS1 CD101-AS1 UBE2O NDUFA6-DT ENSG00000276141 RPS26 PEBP4 NFE2L1 AP2B1 SUB1 IRF7 LOC101928994 RAP2B CKMT2-AS1 ZNF316 ENSG00000228485 GADD45A SSTR2 COX16
ZFPL1 CYB5D1 ALKBH5 HUWE1 CLIP1 PLD6 C5orf24 OR10S1 MDN1 SINHCAF RAB17-DT MTG1 GRAMD1B UBC ZNF561-AS1 ACAD9 SCARNA2 LINC01978 UQCRFS1-DT ENSG00000224436 LINC00339 COTL1 PHF19 SERTAD3 CAMTA1
DDX25 LOC101927702 CFL1 PI4KA AC012564.1 ENSG00000272693 MATN1-AS1 PDXK RIMKLB RPS12 ADGRG1 RNF149 ZBTB21 PPP2R5C ENSG00000256073 ENSG00000260729 XXYLT1 TCAIM SRSF5 AKIRIN2 CSNK1G1 APH1B SCAF4 RBKS CDK5
ENSG00000278999 CHLSN AMBP WDR89 OTUD6B POMZP3 MIR4999 RREB1 REEP2 CLTB EYA3 RARS1 VMA12 RHOA YARS1 RAD52 COMMD1 GSKIP ENSG00000223653 AL365295.1 CISD1 ZNF337-AS1 CTNND1 AC004839.2 RPL23AP82
ENSG00000253227 RGCC RINT1 NUDT18 ENSG00000283332 SETD5 AL031118.1 LRRC8D FBF1 LIPT2 NOC4L SMG5 PCBP2 HNRNPD GTPBP2 ARHGEF1 RNF220 SRXN1 SNORD25 SPATA7 ENSG00000257135 LONP2 NRDC OGFOD1 MRPL38
NKAPD1 MACC1 ANAPC11 CD27-AS1 BID ZNF687-AS1 C16orf46 ENSG00000279539 EMC10 PXK PRPF38A MIR3143 PEX11G ACTL6A KHDC4 AC104129.1 EMP1 DERL1 ENSG00000224043 RALY AC134349.1 PYGO2 KCTD18 CCND2 LOC124903398
KANSL1 ENSG00000255234 ENSG00000163156 JADE1 MIR378A SMPD4 TIPRL FAM151B-DT ENSG00000258924 PGBD4 RNF227 CPSF7 ACYP2 SH3GL1 GTF2IRD1 ALKBH3-AS1 AL359711.2 LOC105374971 PFN4 NEMP1 ZNF106 HMGCS1 NCOA1 SAP30 EIF6
ANKRD54 BRMS1 DDX19A-DT RN7SL832P ANKRD1 ZNF22-AS1 NBN BIN1 LINC03014 GNB4 S100A6 ENSG00000246095 CFAP61 PRSS36 CRACR2B PIAS2 LYRM7 ENSG00000259349 RNF146 PIK3R4 LGMN CHDH YY1AP1 LOC124904642 PKM
B4GALNT1 NDUFC2 CAPN15 ENSG00000267604 TUT4 JUND IFT172 NUDT3 PEX13 ALKBH4 ENSG00000226441 ENSG00000229766 U47924.2 TCTN1 AVL9 CARD8-AS1 COX7C TPRA1 RN7SL521P AP2S1 LRPAP1 PKIG SAMD15 TUBA1C LINC01888
ENAM URM1 TRMT61B TTC17 POFUT1 NCAPH ADARB1 EPHB1 HRAS ENSG00000279613 NOM1 KRIT1 MS4A1 CCDC59 RBM7 PDCD1LG2 NOP2 CD9 HTATIP2 TTLL9 TSPAN4 ENSG00000253320 THOC1 ENSG00000279164 SPECC1
CIB2 MIR7-3HG PDGFA-DT CRYZL1 WDR45 PIR VPS50 SPTLC1 ACOX3 ENSG00000228175 SPATA24 DOLK POU2AF1 WNK1 VKORC1L1 CAMSAP2 MIR4515 MIF4GD-DT SKP1 AC087289.2 AC025580.3 ENSG00000206828 NUDT8 ZSWIM5 RAB3IL1
SPART GCC2 CRYL1 ZNF576 MIR7-3 DMXL1 PRTFDC1 CAPN2 RAP1B ATG5 DNAI1 LOC124900217 IFTAP GBP1 GIPC2 DERA GCC2-AS1 PIGB LBR NCAPH2 DOCK8 ENSG00000267858 KHK ELP4 FRG1-DT
SLC39A11 FBXO4 ZNF223 H2AC8 AP001453.1 NKIRAS2 PPP1R9B ZFP37 HEATR5A NXPH3 ENSG00000256514 RBM23 SGK3 NAGPA ZNF3 SNORD45C AC005342.1 CDRT8 AAK1 RGMB-AS1 SRSF1 CD109 AC008897.3 SPMIP4 PLEKHG1
PABPC1 IFT46 CARD8 IL17RC ENSG00000237643 VPS33A SIN3B MATCAP2 ENSG00000251484 ZDHHC12 RAB8B KLHDC1 HAUS5-DT CYB561D2 TGOLN2 ENSG00000259084 THAP8 RAB30-DT BYSL C19orf47 ENSG00000223935 CD99L2 IFRD1 SGO2 KCNAB2
JUNB MIR584 PPHLN1 TBX6 TFEB ADGRB3 ENSG00000258256 RNFT1-DT RPL31 ZNF544 FAM110A SLC71A3P CCDC124 KRTAP2-4 HES4 AC009133.2 STIM2-AS1 LZTS3 ATXN2-AS COX8A AMZ2P1 NHP2 PCYT1A FAM131A LOC93429
TTLL4 ENSG00000258689 KAZALD1 SLC20A2 NEIL3 ZNF384 SDC1 POLR1HASP SYT12 PPME1 CERK PCBP1-AS1 PPP2R5B CERT1 CCL3-AS1 BANK1 AC090206.1 ZNF684 SNORD54 MINDY2-DT LRRC61 CACYBP AC242426.2 PPP3CB-AS1 SLC1A1
GSTO1 ASPH NDUFS7 CLCN6 SNORD42B PGBD2 NDUFB6 SLC39A14 ZDHHC3 ZNF225-AS1 ACO2 ENSG00000246263 DAB1 TAF1C HLA-F DUSP2 KAT7 FARP1 CDK12 H2AC17 MDP1 SHMT1 MDM4 PDF RIN3
POLN AL031666.3 METTL5 HBP1 EIF5A SNX8 RASSF2 RPL8 CNPPD1 OSBPL8 BBIP1 RCSD1 MTHFSD SAMM50 HINT3 METTL9 ENSG00000261304 ENSG00000263884 AC145207.2 AARS2 LYN POLR2L YWHAZ SLC26A1 TRIM4
GRIN2A ZNF641 ENSG00000233806 RALGDS TFG ENSG00000225806 ENSG00000281741 CROCCP2 CEP63 SAT1-DT CCM2 SLC12A9-AS1 ENSG00000164053 NDUFAF7 GOT1-DT GPRC5C LINC00336 CTNNBIP1 VPS37D CENPW ENSG00000255508 TACC2 WDR81 LINC02608 ZNF148
MEAF6 CREBZF SCO2 S100PBP FAM120AOS RPL24 CFAP251 KLHL12 ATG12 ENSG00000197912 KCTD2 DFFA TMEM80 RNF166 EFR3A KBTBD2 POLR3E RAD21-AS1 ENSG00000272195 CALM3 PCM1 RNU6-218P QTGAL DLAT AC100778.3
ADGRL1-AS1 LOC101929536 ENSG00000273184 FAM117A GTF2B MPHOSPH9 DAPK2 GOLGA5 MAPK3 SMARCAD1-DT RNF11 TRIM16L ENSG00000259827 LSM10 ADPGK NIT1 RRM1 NIPA2 ENSG00000279590 HENMT1 CXCL16 SURF6 POLK HAUS5 MIDEAS-AS1
NARS2 DNAJC19 SNX12 FOXO3 DESI2 SESN1 ENSG00000276397 LOC124900375 AL160004.1 MTERF4 FKBPL CD37 OSGIN1 MRPS22 ZFAND4 EMC4 MORF4L1 BAX RITA1 GNAI2 IL23R NKTR P4HA1 IL6 IGF2BP3
MEPCE STRAP ENSG00000124224 ENSG00000279369 UNC5B-AS1 SLC12A4 HDHD5 AC087190.2 LINC01258 DYNLL1 NIPSNAP2 PSMC5 ENSG00000280987 BEND3 ZBTB35 AL162311.3 EME1 AC139887.1 ENSG00000270419 CAPRIN1 PHF1 ENSG00000257512 SF3B5 TM2D3 AC096920.1
MNS1 CDC50A ENSG00000266929 MITF CLASRP TLE3 MCCC1 SCAMP4 LRCH3 PANK3 CHAMP1 CNIH2 AGL GRPEL2 USP4 ENSG00000264538 PPP6R3 AFG3L2 FBXO33 KDSR SYAP1 NAA20 CHD9 COL4A2 CIPC
MALSU1 WDR27 SLC9D1 USF2 SMARCA2 NHSL1 POGLUT3 IFRD2 VCF1 EIF1AY SLK CCRL2 DVL2 ODC1 LOC107984195 DVL3 AC084018.2 RAB5A ZNF558 PLAA PSMD7 PIPOX CENPK PMVK ALG5
GPX4 CDC42SE2 PPP5D1P AC025766.1 ATAD3A ZNF649 GNA15-DT ANKFY1 NAE1 ATF3 KIAA1143 ABHD17B ATP6V1D IL1RAP GPR176-DT PRPSAP1 CDCA8 MED13L CISD3 DAZAP2 ENSG00000258677 HIPK2 SCYL3 VPS28 MTHFR
ENSG00000256591 FCHSD2 TMEM165 ZNF737 BRD4 LBX2 GRK5 SFPQ NPM1 NRL ZNF646 ZC3H3 CDKL3 ANXA5 DPH6 AMIGO1 GEMIN4 ENTPD4 RHOQ DTX1 AC011601.1 MEF2C AC005759.1 DDX27 ENSG00000230385
RPS24 COPS8 RPL27 TMEM128 WSB1 ST13 RB1-DT VSTM5 MYL12-AS1 AL138831.1 SNORD101 MIER1 BCL9L C12orf57 SNRPB2 TICAM1 C22orf23 VAMP3 MRGBP AL022313.4 ARHGEF11 LIN37 PHLPP2 DBNDD1 RABGGTB
KRT18P65 KCMF1 TPST2 TMEM37 ZMYND8 C1orf198 DONSON AC091820.2 AC010761.2 CNOT1 PRORSD1P CHEK1 IFFO2 FERMT1 LOC124900632 WEE1 MLLT1 KEAP1 ENSG00000236318 SHC4 CLIP2 ENSG00000279407 ENSG00000230438 GANC FMC1-LUC7L2
PRMT9 LOC101929270 TRAPPC5 LRRC8B MADD ENSG00000259242 CLEC7A SNRPA1-DT CCDC80 CRYGS FKBP7 VNN1 AP4E1 POLDIP3 MCUB HCFC2 ROMO1 FEM1A BRAP PIN1 ANAPC15 KSR1 PGP MAPK6-DT B2M
TPMT BACE1 CCDC126 MTG2 CCT2 STEAP1 ZNF286A NF2 MYOM2 ELAC2 SUGT1-DT SZRD1 LRRC1 SCOC HYCC2 COA5 COL27A1 AC001226.1 TFDP1 LRSAM1 HNRNPA0 RPL26L1-AS1 TMEM65 IVNS1ABP LRRC37A6P
RFC1 ACVR2B LETM1 CALM2 AL132857.1 LINC00607 SEMA4B CD99P1 ALG1 MRPS25 FARP2 NPL MLF2 ENSG00000186184 SLC2A4RG YJU2B ARHGAP4 SNORD27 MHENCR DERL3 SLC35A4 AC021016.3 SLC71A1 FOXK1 RIC1
AP003419.3 IPPK SKIC2 GLIPR1L2 ZWILCH ZNF692-DT ZNF767P LOC124904631 PSMG3 CARM1 SETD1B SKIL SH3D19 PRRC2A ENSG00000248587 TLCD1 GNB1 DPH6-DT MIR4435-2HG SMAGP AP001160.3 USP12 MISO1 AC025262.1 PKN3
B4GAT1 MIR4710 RPS3 DBF4B CSRNP2 TMBIM6 SF1 CEP83-DT NCOR1 PRECSIT ENSG00000231154 APEH LUC7L2 MED9 MAS1L AC099343.2 ENSG00000261420 AF129075.2 CLCF1 IPO11 ATXN7L3 ENSG00000266969 TEC PAFAH1B3 UBE2D2
PSTK TOX2 UBE2E2-DT WDR26 TBC1D14 OSBPL10 COMMD2 AC137630.3 PGGHG ZNF783 ZNF710 CREM NCKIPSD VDAC3 VPS8 CHAF1A LINC01732 IL23A NCBP2AS2 KCTD9 GCLM AC104653.2 TLR5 GLCE ENSG00000271040
SOCS7 NAV3 FOXA1 ILF2 SNORA14B MIS18A MIRLET7I IKZF2 CFAP418 GXYLT1 LIMD1 ESRP1 SCFD2 ENSG00000256206 KAT6B E2F7 FHIP1A-DT FBRS IFT52 FBXW2 LIN7C WDR1 DDX51 SLC25A22 ABCB9
ENSG00000231207 GNB1L METTL13 EXOC6B NAIF1 SLC25A15 ZNF785 RACGAP1 SLC16A6 AC078846.1 MMACHC FAM228B ARFGEF1 STAMBP ALYREF MDH1 RBFOX2 BET1L ENSG00000242736 ZBTB39 SNX9 BTRC PDXDC1 RILPL1 LINC01679
AHNAK SETDB2 AL512604.3 NUDT21 ENSG00000263620 SLC2A2 RDH12 HSPG2 ANKIB1 NTAN1 CIB1 LINC01547 HIKESHI PATL2 TM7SF2 SNAP23 ENSG00000260657 PHF5A AMD1 RELT NME4 NSD2 KHDRBS1 BCAN-AS2 ENSG00000169093
FAM133B HNRNPL TARS1 EMC3 MECR VAMP2 ZNF774 SLC50A1 FBXL3 PADI2 PLEKHJ1 SPRYD3 ESAM ENSG00000272146 USF3 MTCH1 PIGG BACH2 ATP5MC1 CTSC SACK1E ANKRD24 TAF1D H2AC20 AL136301.1
RANBP6 ENSG00000230658 CAPRIN2 DNPEP SNORA70 DNMT3B ASF1A ARL10 HTT HECA AC242426.3 ZNF526 MIR5091 FABP5P3 VRK2 FBXO11 ILRUN POLG2 KCNAB1 PDCD7 NAF1 CTDNEP1 ENSG00000261431 IFI16 NR4A3
SLC33A2 ENSG00000179038 TMEM70 RHBDD3 CMC1 GFER KRT6C RGMB PRKAB2 SRRM2-AS1 KIDINS220 PIGU AP001267.4 MIR4757 XRN2 FAR1 TARID HPS1 HSCB FBXL19-AS1 ERH BRD9 CDK11B PLXNC1 PRDX6
ENSG00000235945 RPL4 TM7SF3 C6orf52 RNU6-1021P NDUFV1-DT RPL37A TECPR1 PPP1R12B TCF25 MRPL11 CYREN RN7SL38P ENSG00000282827 ENSG00000279689 C19orf48P HMGN1 TBC1D32 ITSN1 C17orf58 ENSG00000175779 SBNO1-AS1 BSCL2 SIRT6 WDR62
RPS3A ANAPC5 BLMH SNHG15 MRPL49 PVT1 ZNF250 ENSG00000279744 FAM78A ZNF57 ZBTB42 ZNF143-AS1 MYNN FRMD4B POP7 RALB ETV1 DNAJB4 ATP6V0A2 ETS2 KLF11 BEST3 FHIP1A PPP1R21 STX18-AS1
XIST NCDN NAXD Metazoa_SRP MKNK2 FMNL3 SLC19A1 CCSER1 AIG1 SPIN1 TRMT61A C1orf116 ATG4C GPNMB PANX2 NUBPL SSNA1 FAM120A SRSF11 OGFOD3 NCOA4 UBAC2-AS1 BCL10 LAMC1 MIR100HG
TSFM HAUS2 SIAH1 BBS4 TNK2 HOXA10-AS CHKB-DT CYYR1-AS1 FHOD1 PLEKHB2 RPS19BP1 BTBD3 CLMN C11orf58 ENSG00000279753 ENSG00000252850 TMEM106B VTRNA1-3 ATP2B1 PXN TMSB4X HPS5 PRR14L EP400P1 TAPT1
BBC3 ENSG00000197099 SOX6 SPSB3 HPS3 METTL23 OTUD5 GPATCH4 RASL11B MIR3190 NDC80 VPS4A GAK ENSG00000235035 PARPBP TAF13 ENSG00000267484 MED15 CEP131 SPRING1 EPHA4 MKLN1 TRAJ5 BRF1 HOXA6
MOB3A FGF22 MAML1 STAT6 ROR1-AS1 RPS21 SNUPN ENSG00000229715 BLVRB PSEN2 DDIT4 TMUB1 AZIN1 FH RNF212 INTS4 AC022509.4 KRAS SSC4D ENSG00000259347 C8orf82 AC114489.1 CASZ1 DCAF7 FADS1
CCNE1 CARD19 GBE1 ENSG00000283515 DNAJC3 IRF2BP2 PLPBP PDLIM1 SEC11A AP003068.1 POLD1 NOL6 ENSG00000230710 ARID4A IRF5 SMURF2 RIPOR1 ENSG00000251317 LRRC49 RNVU1-2A SRRM1 ENSG00000274823 ENSG00000236591 KCTD17 ANK2
DNAJB1 ENSG00000233858 VPS53 MIS12 CAB39 ENSG00000234509 SCAF1 AC051619.8 NR2C2 CDKN2A GET3 SUMF2 EPM2A-DT LINC03034 UBXN4 PIP5K1B RPLP2 TTC39A ENSG00000258285 POLM RSRC2 SEPTIN7-DT AC079305.1 RN7SKP114 AL392046.1
TOP6BL TTI1 ENSG00000277460 HSD17B11 ANKRD23 STRADA ADAR GRK6 RGS5 AL137802.2 PABPN1 TNFRSF1B CPED1 PPP2R2A SSH1 ELOC ENSG00000259003 CENPL ARHGAP45 ENDOV BOD1 ANKRD31 DBP EDC3 NDFIP2-AS1
LYPLA2 SH2B3 ESYT1 DOK4 AC010336.1 TRAF6 ACACA ENSG00000231170 PI3 GEMIN7 KDM6B HERC1 NOCT IFI44L GPR176 MCTS2 RNF34 MIR4716 NKAIN4 ZSWIM6 MYLIP SNORA13 ENSG00000254791 RSRC1 CALHM6
PARP6 KNSTRN CCT3 THOP1 ZBTB24 ERCC5 TIGD4 POLR3C FARSB GON4L ENSG00000272523 WFDC3 ABCB4 GARIN5A POLR2J4 SCYL1 PPP1R12C OSBPL9 DENND3-AS1 ZNF426 AC078909.1 CCND3 RPS4X ACSS2 TRAJ7
ENSG00000251003 ATXN2 GLOD4 AC012501.2 ADSL ITGAE ENSG00000224647 PEF1 TBXAS1 RNU6-2 ASH1L ZNF587 MRPS27 CEP95 TBCD MTND5P23 RHCE ENSG00000256377 YAE1-DT MRPL21 TTC19 TBL1X GNL1 MIR4519 ENSG00000275198
AC104123.1 HSPA9 SPDYA ENSG00000282682 TMEM203 MLH1 ANKRD39 DNAJB12 LEMD2 RN7SKP192 RNF44 MCM3 RAD9B AC093620.1 CZIB MIR193BHG AC079801.1 UBR3 PIP4P1 RAC1 AUTS2 KBTBD7 RAB30 ST7L NUBP2
GFPT1 TTC22 WHRN AGPAT5 CXCR4 H3C4 CHCHD10 SNAP25-AS1 JMJD4 COPS7A ENSG00000235944 STRN4 LTBP2 ENSG00000233626 ANKRD11-AS2 PNPLA6 EXT1 ANLN DRC8 TCTN3 RAB11FIP4 EMSY-DT LRRC57 WDPCP SAP130
KAT5 TMCC3 FMO4 ENSG00000259467 PAWR DCAF11 AC116158.2 SPAG5 TTYH3 EZR ATF7IP SPP1 JTB-DT SNX1 ATP6V0A1 LINC00667 MIR3659HG ENSG00000267174 ZNF350 NIT2 YBX1 LRFN4 ZNF2 SNORD15A IQCH-AS1
EGLN3 ZDHHC4 NOP53 PABPC4 ZNF780A POC1B-GALNT4 LETM2 NOTUM MIR4766 CHD1 ENSG00000244879 DHX32 ZNF615 MIDEAS PPP1R3G MAP3K20 ZNF706 CHRNA5 PCOLCE2 ENSG00000273432 UAP1L1 NOL10 HEXD ENSG00000240790 UBQLN1-AS1
SCAT8 CORO1C LOC388282 NPLOC4 RN7SKP91 TMEM18-DT CNN2 UBN1 NAMPT-AS1 ASL ATP6V1E2 RECQL4 HIF1A-AS3 ZNF653 DNM1 SUMO3 AL161937.1 MAGOH TCTA PRR5-ARHGAP8 ODR4 PAFAH2 STAP2 AC017083.1 GSTA4
ABCF2 SMIM1 UAP1 FBL EXOC3 NTHL1 HK1 AC079305.3 PAXIP1-DT ZNF581 STAT3 MIR5087 ENSG00000249312 KRABD2 PACS2 POM121 RNF213 STK40 MRS2 ENSG00000232756 ENSG00000272894 EML3 BBS7-DT ENSG00000261471 DNMT3A
GLCCI1 ZNF514 CHMP4B CDC25C PLAGL2 PISD AF230666.1 SARAF SLC35A3 UBAP1 TMEM62 PIGP ABCA7 STAT2 HCG18 RAD17 NRAS PHKB EPB41L2 STX16-NPEPL1 ENSG00000141858 ENSG00000243280 ZDHHC21 RPL19 AC093677.2
MATR3 SSR4P1 HSP90AA1 SAP30BP METTL25 MEST PRDM1 XRCC3 ATF1 MAST3 MIR22HG BBX NUSAP1 CYBC1 HILPDA-AS1 LOC124902453 MYO7A ENSG00000140650 C4BPB GIRGL ENSG00000004866 LUC7L OXCT1 EOGT SAMD9L
ITGB4 NRSN2-AS1 ELOVL5 GPR108 DLG5 ARSJ DNAJC16 ZMIZ1-AS1 FLNA ENSG00000264772 USP42 COPE ENSG00000258955 DEDD2 SSBP4 ARID5A NCBP2 ENSG00000268061 MBD3L1 DAP-DT DSE DUSP21 PGK1 ANKRD16 RAB3A
TIGD6 NUDT16L1 ACTG1 CDKN2AIP NOXA1 PIF1 TULP4 BCR UEVLD ZNF335 CAPN7 CLASP1 CHSY1 VPS52 CDADC1 MRNIP WDR43 THBS3-AS1 SNX10-AS1 HOMEZ SEC14L1 AL023803.3 FOXK2 RUVBL1-AS1 VOPP1
DNAJA2-DT RIMS3 PTDSS2 DYNLRB2 AC134682.1 TBC1D10B ZMYND15 RNFT1 ADRA2B DNMT1 ZNF354B SDF2L1 AL390728.6 AIFM2 PHPT1 ENSG00000255254 ZNF48 ARHGAP22 SUGT1 PEDS1-UBE2V1 KIFBP SUGP1 ENSG00000111850 GTF2IRD1P1 BCRP8
ZNF221 DDTP1 CNOT4 HDAC4 ARHGAP21 RPL23AP79 ZNF324 DAZAP1 SORL1 CIAPIN1 KIF20A ENSG00000253234 DDX19B PUS3 SAXO1 DDX23 SMAD3-AS1 EIF4ENIF1 NELFCD HNRNPA2B1 ENSG00000274259 PCYT2 HACL2 AC061975.1 ING5
LNPEP KAT6A ASB6 CCDC107 AC020978.4 TTC41P NIPAL1 CETN3-AS1 SLC75A1 SLC30A4 ENSG00000226756 ENAH JMY CCDC62 SAR1A ENSG00000273270 INPP5A HIGD2B CTDP1 SMKR1 TSPYL4 UNC50 BPHL GEMIN6 RPL5
APP EEF1AKMT3 NIF3L1 CRTC2 KMT5C AL451085.1 AL583722.1 LINC01270 LRP1 GTF2F2 CCT4 AAGAB ENSG00000275674 ACTR3C DDX17 Z99943.1 AGTRAP TSN MIR1538 ENSG00000235494 KLC4 AHI1 MIR3926-2 AC131934.1 LRWD1
PIP5KL1 RTN4 LRRFIP1 FCHO1 PEX3 PGAP1 TEX264 RF02164 AC023794.6 HYAL3 ENSG00000234967 SMAD3 PRRC1 GLUL ENSG00000169084 DUSP4 CCDC174 DEPDC1 ZBTB9 ENSG00000240429 GTF2IP4 SPTA1 CELF6 TMED1 TBC1D25
CAPZB NEK4 CALCOCO1 MRPL30 DNPEP-AS1 DAXX ALG6 LARP4 MARCHF6 ENSG00000224086 ENSG00000224493 AMN1-AS1 SNHG20 SERTAD2 FAM117B NALT1 WWOX CCNK CPEB2 UBE3C ETNK1 POMP GUK1 ICE1 THAP10
TRIM25 BCORL1 ZFC3H1 AL021878.2 LINC00426 ANKRD13C-DT DLD SNX24 CPT2 HILPDA PINK1 CIDEB ENSG00000282836 NUP42 ENSG00000276087 RBM28 ITPR1 NOP58 ENSG00000266304 AREG FAM162A SECISBP2L PRKACA COPS3 RCHY1
STUB1 TNRC6B SLC16A3 USP36 FYTTD1 TXN GLG1 RANGAP1 NT5C IL16 ACSF3 NEURL4 LINC00707 NAT10 PTPN12 ZBTB34 TPGS1 CIZ1 ATP9B PCK1 SDHAF2 CLDN4 CLINT1 PDHX CPTP
ENSG00000251396 INTS5 RN7SL672P SLC9A1 PKN2 SSH2 ENSG00000272556 LRP8 PGAP6 AOPEP MYL5 ADAT2 RAB6A MAGIX BDNF-AS PUM1 GBP6 ENSG00000152926 EBLN3P ENSG00000257921 BLOC1S5-TXNDC5 SOS1 CBX2 MRPL47 LOC124901619
PIK3AP1 CLIC2 IKBKG ZNF25 OTULIN-DT ZBED1 CAMK1D DDX54 ARG2 ARF4 RPS25 ENSG00000214533 ENSG00000269921 ZFAND2A ENSG00000249673 TAS1R1 AKIRIN1 SEC63 ZBTB7A AC067750.1 BRD2 TRIB3 RPRD2 TMEM208 ENSG00000237054
AC112907.1 FBXO8 FANCG RPS28 AC007029.1 STIM2 HOXC-AS2 CCDC61 IDH3B ENSG00000257155 DDX19A MRPL27 CCR5AS AKR1B10 STAT5A GATAD2A TRIP13 GPN2 SETD2 FAM219A CNIH3 AC079610.1 SWSAP1 PRKG2-AS1 ITFG1
SNORD95 ZFAND5 SRPK1 KBTBD6 NFX1 PRDX5 ENSG00000269307 LIX1L-AS1 ENSG00000261575 DYNLL2-DT CHMP1B BLOC1S5 HP1BP3 IL13 ZNF174 IFI27 SELENOH MIOS RNASEH1-DT KAT8 JOSD2 FRMD8 VLDLR-AS1 ZNF23 ENSG00000227919
ATAT1 ENSG00000167807 AC012313.9 SUGCT-AS1 PPFIA1 PYGB DYNC1I1 GHITM CDKN2B-AS1 XYLT2 ACTN1 ARPC2 AC011455.1 DUS3L OTUB1 SLC25A40 LITATS1 DIDO1 RAB1A CBX6 OGA ENSG00000261423 AL020996.1 PSMC2 OPRL1
RPS18 C14orf93 SPG21 MT3 LOC107984948 KIF15 FCF1 HNRNPAB SFN NEK1 TMC1 NXF1 NXPE3 RMC1 RCE1 TRMT10C BLCAP KIF1B LENG8 LINC02026 LINC02535 NUP214 NEU1 SGF29 AC123595.2
TSC2 AC069213.1 CD226 SLC25A12 CLK4 DNAJC30 ENSG00000283000 PTPN4 AC090844.2 PPP1R11 ORAI1 ENSG00000273269 ABCF1 AC020765.2 TSLIG3C CLTC CEBPZ ENSG00000264187 TMA7B DLG4 ENSG00000244573 RBBP7 WDR91 NOSIP MELTF-AS1
ENSG00000252408 CCT6B UBALD2 SEPTIN7P9 AC093512.1 MITD1 ELAVL1 MTMR14 CCDC150 NDUFB5 DDX41 AC137590.2 ZNF410 ENSG00000245958 SKIC8 PRPF31 ENSG00000230641 KLHL18 ENSG00000235790 ENSG00000278013 PIGQ XPOTP1 NDUFV1 PTCD1 RPL9
CBR3-AS1 ENSG00000230910 ATP2A2 EIF2S1 SLC38A2 ZMYM4 QKI ETFA RPL7AP37 FAM220A NCLN VTRNA1-1 UHMK1 KCNIP2 HASPIN AL357033.3 TEAD4 FASTKD1 ENSG00000227036 ZNF768 COX5A AC084125.1 EXOC6 AC010271.2 WASHC4
IGFL2-AS1 GLRA1 ORMDL3 HGH1 METTL4 AGO3 RBM47 PTP4A2 ENSG00000249345 TRIM27 ATG16L1 FAN1 NUP188 UNKL-AS1 ZNF341-AS1 CMTM3 ENSG00000271443 RRM2B CTPS1 LNCOC1 OTUD6B-AS1 STK38L ATP5ME LPP TRMT112
FAR2 TALDO1 AK7 KLF7 GNA13 CLPX MORN1 DHH-AS1 MSANTD2 SLC9A2 USP39 PPM1F AHSA1 EPB41 RAD18 VCPKMT AD000671.3 DNAJC5 ZNF326 ZBTB11 NLGN1 ATF7IP2 CBX3P2 CEP104 TRPC4AP
PLA2G6 ENSG00000278400 LINC00886 INTU WDR55 EP300 ORMDL2 LINC00620 CLN3 GTPBP3 NOS3 FSTL3 NFAT5 PPP4R3A STX4 IMPDH1 AGTPBP1 PSMD14-DT AC093503.1 ZNF561 PKD1L2 DOT1L ZBTB25 AKT2 AL450344.3
SGTB BLTP2 SRD5A3-AS1 RPL36P10 IQCH NIBAN2 PLPP3 ENSG00000255104 ZZZ3 WTAP TMEM50B P4HA2 APC2 AC106739.1 NXN PER1 SMARCAL1 SNRPG ENSG00000259826 ENSG00000275294 AC005280.1 NAPA GTF2H1 XPO6 MOSPD3
OR4K17 CBX3 ZNF593 GABPB2 CASP9 RNF139 MIX23 HSP90AB1 ENSG00000255663 ADAP1 PMS1 ADPRS FAM81B SERINC4 RNVU1-26 ATP5F1B FRAT1 GPX2 ATP10B SDE2 DNAJB2 ENSG00000271361 JAK2 SCAANT1 PIGBOS1
LAMP1 RAPGEFL1 TMEM120B RRP1B YWHAG KLHL7 CNST VEGFB KDM2A HSF4 MLLT10 AL137071.1 KCNN1 TTLL13 CERCAM ZNF219 PBX2 MARK4 TAX1BP1-AS1 HDHD5-AS1 AC022364.1 CLIP4 RAP1GAP SLC25A25 NR1D2
ENSG00000283208 AKAP19 SLC66A2 PKD1 XBP1 ENSG00000260031 TNFSF18 SH3BP5 SF3B4 COX20 ENSG00000231471 SPTBN5 DGAT2 ENSG00000253172 EPN2 GTPBP1 ENSG00000273025 DLGAP4 LINC01629 NFKB2 ENSG00000271220 CYCS L3HYPDH ARID1A CHD3
OXSR1 WDR73 HSD52 VEZF1 ZNF254 NQO1 USP19 URI1 HEXA UNKL FDX2 ENSG00000217801 PRDM15 ACTB NUDT13 ENSG00000261832 AC083880.1 ACO1 UBXN1 FBXL17 LEMD3 LINC01098 RAB5IF SLAIN2 ARRDC4
EIF1AD AC096992.2 RANBP1 LIG4 STARD9 SNORA80D NFKBIZ TSPAN12 IGHMBP2 LOC124904048 SNORA81 MIR4531 CDH24 AF111167.1 SLC37A3 NDUFB3 AGPAT3 VPS37A HAUS3 SLC12A9 AL139286.2 AC008280.3 ZNF225 LINC01697 RIC8A
HECW1 PCLAF RNU5B-4P PSMG3-AS1 RUSC1 KIF27 RPL23AP6 USP31 VMP1 FAM199X FGF9 BMPR1A SFMBT1 AC079336.1 SLC7A7 SRSF2 NELFE TP73 IL15RA NKX6-1 R3HDM2 RNU4-1 ENSG00000186301 ZNF583 SH3BP4
NDUFA7 FAM131B-AS2 RNF130 RABIF DRAP1 RER1 POLR2K TMEM219 KLHL25 HDAC6 TLE1-DT GID4 ULK3 SLX9 OPLAH SLC27A5 LRRC37A3 CRIPT MIR3681HG C2CD5 THAP7 FUBP1 SPOUT1 ZNRF3 ENSG00000259899
MPND MRPL16 NDOR1 ZNF276 GTF2A1 AP005137.2 SEL1L CTSO ADAM15 WWTR1 AC068196.1 BAIAP2L1 KDM4A Z98752.4 ABCC13 ZNF540 ENSG00000145391 TPST1 EWSR1 CROCC METAP1D RAB22A EIF3I LOC100419046 FHIP2A
RPAP3 TLR1 BMI1 CCDC12 TBC1D17 TERF2 SPG11 KIFC2 MANBAL DDX55 IFT38 ENSG00000267375 LRRC59 UBE4B CTCF SCARA5 MALAT1 ELL3 AC233280.1 DIABLO ENSG00000258657 H4C16
